NCKAP1
Homo sapiens, Enrichr library BioPlex 2017

Set type: proteins that physically interact with the named protein or belong to its complex
Resource: http://bioplex.hms.harvard.edu/

Genes (19):
- ABI2 (abl interactor 2)
- AMZ1 (archaelysin family metallopeptidase 1)
- BAIAP2 (BAR/IMD domain containing adaptor protein 2)
- C10orf88 (chromosome 10 open reading frame 88)
- CBLC (Cbl proto-oncogene C)
- CGB2 (chorionic gonadotropin subunit beta 2)
- COG6 (component of oligomeric golgi complex 6)
- DTNBP1 (dystrobrevin binding protein 1)
- GARRE1 (granule associated Rac and RHOG effector 1)
- GJB7 (gap junction protein beta 7)
- HOMER3 (homer scaffold protein 3)
- HSPB9 (heat shock protein family B (small) member 9)
- IKBIP (IKBKB interacting protein)
- NCK2 (NCK adaptor protein 2)
- NHSL2 (NHS like 2)
- TIMM50 (translocase of inner mitochondrial membrane 50)
- UBXN11 (UBX domain protein 11)
- WASF3 (WASP family member 3)
- ZNF511 (zinc finger protein 511)
